Organism: Rattus norvegicus
Source: miEAA, miRTarBase mature

microRNAs (1):
- rno-miR-21-5p

microRNA set: Ski
